Gene list: DG(18:3(9Z,12Z,15Z)/22:6(4Z,7Z,10Z,13Z,16Z,19Z)/0:0)
Species: Homo sapiens
Database: Harmonizome dataset HMDB Metabolites of Enzymes
Link: http://www.hmdb.ca/metabolites/HMDB07324
Set type: metabolite
Association: protein-metabolite associations by manual literature curation
Measurement: association by literature curation

Genes (120):
STAC CHPT1 PLCB1 PRKCG MOGAT2 PRKCH CDC42BPB AWAT1 PNPLA4 VAV2 LIPC ARHGAP45 PLCG2 DGKE GMIP UNC13A RASGRP2 RAPGEF2 PRKCZ PRKCI UNC13C PNPLA3 PLCD1 DEF8 DAGLA
DGKZ RAF1 STAC3 SGMS2 PNLIPRP1 VAV1 DGKQ CIT PLPP1 PLCG1 GAL3ST1 DGKB CDC42BPG UNC13B PRKCA KSR1 DGKK CHN2 PLPP2 LIPG CDS1 PLCB4 DAGLB DGAT2 RASGRP1
TNS2 RASGRP3 AWAT2 PNLIPRP2 MOGAT3 DGKD DGKH PRKCB PRKCE CEL PLCH1 PLCZ1 AKAP13 PNLIPRP3 SGMS1 DGAT2L6 PRKD1 CHN1 CDS2 PRKD2 RACGAP1 TRPC6 PRKCD PITPNM1 PLEKHM3
KSR2 PCYT1A TRPC3 CDC42BPA PNLIP AGK BRAF PLCD4 TRPC7 MYO9B DGAT1 PLCE1 CDIPT LIPE ROCK2 PLCB2 LPL RASSF1 ARHGAP29 ARHGEF28 PLPP3 PDZD8 MOGAT1 PGS1 PRKCQ
PLEKHM1P1 ARAF DGKG PLCD3 SNTG1 PLCB3 ROCK1 MYO9A PLEKHM1 DGKA DGKI PLCH2 ARHGEF2 PNPLA2 VAV3 PRKD3 LIPF RASSF5 RASGRP4 STAC2
